# COPI vesicle coat

Organism: Homo sapiens
Source: Gene Ontology annotations
Aspect: cellular component
Evidence codes: IBA biological aspect of ancestor; IDA direct assay; IEA electronic annotation; ISS sequence or structural similarity; NAS non-traceable author statement; TAS traceable author statement

One of two multimeric complexes that forms a membrane vesicle coat. The mammalian COPI subunits are called alpha-, beta-, beta'-, gamma-, delta-, epsilon- and zeta-COP. Vesicles with COPI coats are found associated with Golgi membranes at steady state.

Genes annotated directly (13):
- COPZ2 (coat protein complex I subunit zeta 2): part of, NAS PMID:11056392; IDA PMID:14729954; NAS PMID:33378371; IEA; 1 more
- COPB2 (coat protein complex I subunit beta 2): part of, IDA PMID:14729954; NAS PMID:33378371; IDA PMID:8335000; IBA
- COPB1 (coat protein complex I subunit beta 1): part of, NAS PMID:33378371; IEA; ISS; IBA
- COPG1 (coat protein complex I subunit gamma 1): part of, NAS PMID:33378371; IEA; ISS; IBA
- DIPK2A (divergent protein kinase domain 2A): part of, IDA PMID:18651652; IBA
- SCYL1 (SCY1 like pseudokinase 1): part of, IDA PMID:18556652; IEA
- ARCN1 (archain 1 coat protein complex I subunit delta): part of, NAS PMID:33378371; IEA; ISS; IBA
- COPA (coat protein complex I subunit alpha): part of, IDA PMID:14729954; NAS PMID:33378371; IEA; ISS; 1 more
- COPG2 (coat protein complex I subunit gamma 2): part of, IDA PMID:11056392; IDA PMID:14729954; NAS PMID:33378371; IEA; 1 more
- TMED3 (transmembrane p24 trafficking protein 3): part of, ISS; IBA; IEA
- COPE (coat protein complex I subunit epsilon): part of, NAS PMID:33378371; ISS; IBA
- COPZ1 (coat protein complex I subunit zeta 1): part of, IDA PMID:11056392; IDA PMID:14729954; NAS PMID:33378371; IEA; 2 more
- TMED7 (transmembrane p24 trafficking protein 7): part of, TAS PMID:10359607

Identifier: GO:0030126
Synonyms: coatomer
Parent terms: is a vesicle coat; part of Golgi apparatus; part of COPI-coated vesicle membrane
